Disease: Krabbe disease
Species: Rattus norvegicus
Database: Rat Genome Database disease ontology annotations
Description: An autosomal recessive metabolic disorder caused by a deficiency of GALACTOSYLCERAMIDASE leading to intralysosomal accumulation of galactolipids such as GALACTOSYLCERAMIDES and PSYCHOSINE. It is characterized by demyelination associated with large multinucleated globoid cells, predominantly involving the white matter of the central nervous system. The loss of MYELIN disrupts normal conduction of nerve impulses.
Identifier: DOID:10587
Synonyms: beta galactocerebrosidase deficiency; classic globoid cell leukodystrophy; Diffuse Globoid Body Sclerosis; Early Onset Globoid Cell Leukodystrophy; galactocerebrosidase deficiencies; Galactocerebrosidase Deficiency
Parent terms: is a sphingolipidosis; is a Hereditary Central Nervous System Demyelinating Diseases
Child terms with annotated genes: Atypical Krabbe Disease due to Saposin A Deficiency (1)
Evidence codes: ISO sequence orthology; ISS sequence or structural similarity

Genes annotated directly (2):
- Galc (galactosylceramidase): ISO from CTD; ISO from OMIM; ISO from ClinVar PMID:10234611; 2 more
- Psap (prosaposin): ISO from ClinVar PMID:25741868; ISS from MouseDO
